trichothiodystrophy 3, photosensitive
Homo sapiens, GenCC gene-disease validity submissions

Identifier: MONDO:0014619

Genes (1):
- GTF2H5 (general transcription factor IIH subunit 5): strong (autosomal recessive, Genomics England PanelApp); strong (autosomal recessive, Labcorp Genetics (formerly Invitae)) PMID:15220921 PMID:24986372; definitive (autosomal recessive, G2P); strong (autosomal recessive, PanelApp Australia) PMID:8213812 PMID:15220921
